Organism: Homo sapiens
Source: miEAA, TAM Function precursor

microRNAs (1):
- hsa-mir-200b

microRNA set: Histone Modifications(26662985)
